resistance to chemicals: increased (tert-butyl hydroperoxide)
Saccharomyces cerevisiae S288C, Saccharomyces Genome Database phenotype annotations

Parent terms: is a resistance to chemicals: increased

Genes whose perturbation gives this phenotype (6):
- TRX2 (thioredoxin TRX2): overexpression, classical genetics PMID:8313910; overexpression, classical genetics PMID:11929546
- RAD50 (MRX complex DNA-binding subunit): null, classical genetics PMID:17965250
- TRX1 (thioredoxin TRX1): overexpression, classical genetics PMID:11929546
- TSA1 (thioredoxin peroxidase TSA1): gain of function, classical genetics PMID:20729566
- PMA1 (H(+)-exporting P2-type ATPase PMA1): overexpression, classical genetics PMID:27730338
- RAD52 (recombinase RAD52): null, classical genetics PMID:17965250
